Organism: Saccharomyces cerevisiae S288C
Source: Gene Ontology annotations
Aspect: molecular function
Evidence codes: EXP inferred from experiment; IBA biological aspect of ancestor; IDA direct assay; IEA electronic annotation

Genes annotated directly (1):
- CYB2: enables, EXP PMID:11914072; IDA PMID:3004948; IEA; IBA

GO term: L-lactate dehydrogenase (cytochrome) activity
Catalysis of the reaction: (S)-lactate + 2 [Fe(III)cytochrome c] = 2 [Fe(II)cytochrome c] + 2 H+ + pyruvate.
Identifier: GO:0004460
Parent terms: is a oxidoreductase activity, acting on the CH-OH group of donors, cytochrome as acceptor; is a L-lactate dehydrogenase activity
